Organism: Homo sapiens
Source: Enrichr library PFOCR Pathways 2023
Set type: genes read from a pathway figure of a published paper
Resource: https://pfocr.wikipathways.org/

Genes (15):
- AKR1C21
- HSD17B2 (hydroxysteroid 17-beta dehydrogenase 2)
- HSD3B3
- AKR1C3 (aldo-keto reductase family 1 member C3)
- AKR1C1 (aldo-keto reductase family 1 member C1)
- AKR1C18
- HSD17B6 (hydroxysteroid 17-beta dehydrogenase 6)
- AKR1C2 (aldo-keto reductase family 1 member C2)
- HSD3B1 (hydroxy-delta-5-steroid dehydrogenase, 3 beta- and steroid delta-isomerase 1)
- HSD3B6
- SRD5A1 (steroid 5 alpha-reductase 1)
- CYP7B1 (cytochrome P450 family 7 subfamily B member 1)
- HSD17B3 (hydroxysteroid 17-beta dehydrogenase 3)
- HSD3B2 (hydroxy-delta-5-steroid dehydrogenase, 3 beta- and steroid delta-isomerase 2)
- UGT2B15 (UDP glucuronosyltransferase family 2 member B15)

Set: PMC3607121 F1
Study: PMC3607121
